# Decreased Pancreatic Islet Number MP:0009168

Organism: Mus musculus
Source: Enrichr library MGI Mammalian Phenotype Level 4 2024
Set type: genes associated with a phenotype
Resource: http://www.informatics.jax.org/

Genes (13):
- Manf (mesencephalic astrocyte-derived neurotrophic factor)
- Sertad1 (SERTA domain containing 1)
- Pkd1 (polycystin 1, transient receptor potential channel interacting)
- Tk1 (thymidine kinase 1)
- Bglap (bone gamma carboxyglutamate protein)
- E2f1 (E2F transcription factor 1)
- Cacna1d (calcium channel, voltage-dependent, L type, alpha 1D subunit)
- Bmal1 (basic helix-loop-helix ARNT like 1)
- Afmid (arylformamidase)
- Hnf1b (HNF1 homeobox B)
- Ncoa5 (nuclear receptor coactivator 5)
- Pitpna (phosphatidylinositol transfer protein, alpha)
- Pdx1 (pancreatic and duodenal homeobox 1)
